Organism: Danio rerio
Source: FishEnrichr library GO Molecular Function 2018
Set type: genes annotated to a Gene Ontology molecular function

Genes (10):
cab39, cdk20, dbf4, dbf4b, epoa, epob, fam20a, parp16, rplp1, wnt11

Set: protein kinase activator activity (GO:0030295)
